Organism: Caenorhabditis elegans
Source: WormBase anatomy annotations

Genes expressed here (5):
- nhr-2 (Nuclear hormone receptor family member nhr-2): uncertain, WBPaper00002779
- hlh-2 (Helix-loop-helix protein hlh-2): WBPaper00002826
- elt-6 (Transcription factor elt-6): WBPaper00040986; WBPaper00004833
- egl-18 (Putative transcription factor egl-18): WBPaper00004833
- hcp-3 (Histone H3-like centromeric protein hcp-3): uncertain, WBPaper00005281

Genes expressed here: WBPaper00040986 (20):
C25D7.10 cdc-5L ceh-21 ceh-41 ceh-43 dhhc-10 dpl-1 egl-27 eor-1 F21D5.9 fkh-4 gadr-1 lin-26 madf-10 pbrm-1 R144.3 ref-1 ref-2 saeg-2 sup-37

Structure: ABalaaapp
embryonic cell
Identifier: WBbt:0006706
Parent terms: is a embryonic cell
